Therapeutic Target Database, clinical trial target

Drugs by highest clinical status
Phase 2: KLS-0611 (stimulator)
Discontinued in Phase 3: 15(S)-hydroxyeicosatetraenoic acid (ophthalmic, dry eye), Alcon (modulator)


Target: Mucin (MUC)
